Bacillus licheniformis DSM 13 = ATCC 14580: curated Gene Ontology annotations
Source: UniProt-GOA
Evidence codes: IDA direct assay; IEP expression pattern; IMP mutant phenotype; ISS sequence or structural similarity

Gram-positive-bacterium-type cell wall (cellular component, GO:0009275)
- lanA1 (Lantibiotic lichenicidin A1): located in, IDA PMID:19561184; located in, IDA PMID:19707558
- lanA2 (Lantibiotic lichenicidin A2): located in, IDA PMID:19561184; located in, IDA PMID:19707558

bacterial nucleoid (cellular component, GO:0043590)
- cshA (DEAD-box ATP-dependent RNA helicase CshA): located in, ISS

cytoplasm (cellular component, GO:0005737)
- cysE (Serine acetyltransferase): located in, ISS
- rbgA (Ribosome biogenesis GTPase A): located in, ISS

ATP binding (molecular function, GO:0005524)
- cshA: enables, ISS

L-serine O-acetyltransferase activity (molecular function, GO:0009001)
- cysE: enables, ISS

RNA binding (molecular function, GO:0003723)
- cshA: enables, ISS

RNA helicase activity (molecular function, GO:0003724)
- cshA: enables, ISS

acetoin dehydrogenase (NAD+) activity (molecular function, GO:0019152)
- acuA (Acetoin utilization protein AcuA): enables, IMP PMID:20524112

acetyl-CoA synthetase acetyltransferase activity (molecular function, GO:0043894)
- acuA: enables, ISS

aminoacyltransferase activity (molecular function, GO:0016755)
- yvmC (Cyclo(L-leucyl-L-leucyl) synthase): enables, IDA PMID:21325056

arabinogalactan endo-1,4-beta-galactosidase activity (molecular function, GO:0031218)
- ganB (Endo-beta-1,4-galactanase): enables, ISS

diaminopimelate decarboxylase activity (molecular function, GO:0008836)
- lysA (Diaminopimelate decarboxylase): enables, IDA PMID:4972917

glycerol kinase activity (molecular function, GO:0004370)
- glpK (Glycerol kinase): enables, ISS

acetoin catabolic process (biological process, GO:0045150)
- acuA: involved in, IMP PMID:20524112

butanediol catabolic process (biological process, GO:0034078)
- acuA: involved in, ISS

cell redox homeostasis (biological process, GO:0045454)
- BL05224 (Bacilliredoxin BLi02323/BL05224): involved in, ISS
- BL01507 (Bacilliredoxin BLi02578/BL01507): involved in, ISS

cellular response to glucose starvation (biological process, GO:0042149)
- acuA: involved in, IEP PMID:17274076; involved in, IMP PMID:20524112

cellular response to nutrient levels (biological process, GO:0031669)
- acuA: involved in, IEP PMID:17274076; involved in, IMP PMID:20524112

defense response to Gram-positive bacterium (biological process, GO:0050830)
- lanA1: involved in, IDA PMID:19561184; involved in, IDA PMID:19707558
- lanA2: involved in, IDA PMID:19561184; involved in, IDA PMID:19707558

glycerol metabolic process (biological process, GO:0006071)
- glpK: involved in, ISS

pigment biosynthetic process (biological process, GO:0046148)
- yvmC: involved in, IDA PMID:21325056
